protein C-terminal carboxyl O-methyltransferase activity (GO:0003880)
Mus musculus, miEAA, GO Annotations indirect mature

microRNAs (6):
- mmu-miR-3097-3p
- mmu-miR-3473d
- mmu-miR-509-5p
- mmu-miR-544-5p
- mmu-miR-674-5p
- mmu-miR-717
